Gene list: absent rathke's pouch
Species: Mus musculus (genes given as human orthologs)
Database: Harmonizome dataset MPO Gene-Phenotype Associations
Description: absence of the diverticulum arsing from the embryonic buccal cavity from which the anterior lobe of the pituitary gland is developed (Mammalian Phenotype Ontology, MP_0011759)
Link: http://www.informatics.jax.org/searches/Phat.cgi?id=MP:0011759
Set type: phenotype
Association: gene-phenotype associations from phenotyping studies of knockout mice
Measurement: association by various assays depending on phenotype

Genes (8):
- BMP4 (bone morphogenetic protein 4)
- FGF10 (fibroblast growth factor 10)
- FGFR2 (fibroblast growth factor receptor 2)
- HESX1 (HESX homeobox 1)
- HHEX (hematopoietically expressed homeobox)
- NOG (noggin)
- PGAP1 (post-GPI attachment to proteins inositol deacylase 1)
- RPGRIP1L (RPGRIP1 like)
